negative regulation of toll-like receptor 3 signaling pathway
Homo sapiens, miEAA, miRPathDB GO Biological process mature

microRNAs (1):
- hsa-miR-6894-3p
